Organism: Homo sapiens
Source: Enrichr library GeDiPNet 2023
Set type: genes associated with a disease
Resource: http://gedipnet.bicnirrh.res.in/

Genes (55):
ARID1A, B3GALNT2, BUB1, BUB1B, BUB3, C2CD3, CDON, CEP57, CHD7, CILK1, CRIPTO, DHCR7, DISP1, DLL1, FGF8, FGFR1, FGFR3, FKRP, FKTN, FOXH1, GAS1, GLI2, GLI3, GMPPB, GPKOW,
HESX1, HOXA2, HPE1, HUWE1, L1CAM, LARGE1, LHX4, MATN4, NODAL, OTX2, POMGNT1, POMT1, POMT2, POU1F1, PPP1R12A, PROP1, PRRX1, PSTPIP1, PTCH1, RB1, SEMA3E, SHH, SIX3, SOX2, SUFU,
TGIF1, TRIP13, TWSG1, WDR81, ZIC2

Set: Holoprosencephaly
